# phenylalanine-tRNA ligase complex

Organism: Caenorhabditis elegans
Source: Gene Ontology annotations
Aspect: cellular component
Evidence codes: IBA biological aspect of ancestor

An enzyme complex that catalyzes the ligation of phenylalanine to tRNA(Phe), forming L-phenylalanyl-tRNA(Phe).

Genes annotated directly (2):
- fars-3 (Phenylalanine--tRNA ligase beta subunit): part of, IBA
- fars-1 (phenylalanine--tRNA ligase): part of, IBA

Identifier: GO:0009328
Parent terms: is a catalytic complex; part of cytoplasm
